error-prone translesion synthesis
Danio rerio, Gene Ontology annotations

The conversion of DNA-damage induced single-stranded gaps into large molecular weight DNA after replication by using a specialized DNA polymerase or replication complex to insert a defined nucleotide across the lesion. This process does not remove the replication-blocking lesions and causes an increase in the endogenous mutation level. For example, in E. coli, a low fidelity DNA polymerase, pol V, copies lesions that block replication fork progress. This produces mutations specifically targeted to DNA template damage sites, but it can also produce mutations at undamaged sites.

Identifier: GO:0042276
Synonyms: mutagenic PRR
Parent terms: is a translesion synthesis
Aspect: biological process
Evidence codes: IBA biological aspect of ancestor; IEA electronic annotation; ISS sequence or structural similarity

Genes annotated directly (3):
- polh (polymerase (DNA directed), eta): involved in, IBA; IEA
- primpol (primase and polymerase (DNA-directed)): involved in, IEA; ISS
- rev1 (REV1 DNA directed polymerase): involved in, IEA
